Relations of Homo sapiens EML3 in MSigDB transcription factor motif sets, through Pathway Commons

EML3 has its expression controlled by ATF4; BACH1; BACH2; ELF2; ELK1; ESR1; FOXA1; GABPA; GABPB2; GTF3A; ITGAL; JUN; MAFG; NFE2; NFE2L1; NFE2L2; NR1H4; PDX1; PPARA; RXRB; SP1; SP3; TCF3; ZEB1.